microRNA set: positive regulation of hippocampal neuron apoptotic process (GO:0110090)
Species: Mus musculus
Database: miEAA, GO Annotations indirect mature

microRNAs (5):
mmu-miR-207, mmu-miR-342-3p, mmu-miR-343, mmu-miR-3473c, mmu-miR-377-3p
